Organism: Homo sapiens
Source: Harmonizome dataset Reactome Pathways
Set type: pathway
Association: protein-pathway associations from curated pathways
Measurement: association by literature curation

Genes (13):
VRK2 LEMD2 PPP2R2A LMNB1 BANF1 EMD PPP2CA LMNA ANKLE2 PPP2R1A LEMD3 TMPO VRK1

Set: Initiation of Nuclear Envelope Reformation
Link: http://www.reactome.org/PathwayBrowser/#/R-HSA-2995383
